Organism: Arabidopsis thaliana
Source: AGRIS AtRegNet (part 5 of 5)

DAP-seq targets, PMID 27203113, continued:
AT1G37070, AT5G47350, MIR447c, AT1G49690, AT1G41930, UMAMIT30, GAS41, ATL15, BEH3, PLAT2, AT1G67105, AT4G02580, AT1G30470, AT4G10000, SR30, NAC076, AT5G04680, AT2G21195, MPL1, ABCG33, AT3G29769, EXPA7, MIR390a, AT1G40074, AT3G22750,
AT2G25430, AT1G13630, AT3G05760, AT5G16450, AT1G79160, AT5G27810, AT1G09421, AT1G78880, MBD13, AT4G32160, AT5G21050, AT3G51950, AHG1, MAF4, AT1G52960, CAC1, AT2G15750, AT5G56200, AT3G53730, AT5G26070, AT3G28955, EXPA10, SPL10, AT2G23020, AT2G20590,
AT3G26100, AT3G24610, AT5G19590, GME, AT1G67626, AUG5, WRKY53, AT5G28776, AT5G05250, AT5G66950, SEP2, AT3G45320, AT1G35640, AT1G01305, AT3G45430, NAC073, LSM3A, AT5G51630, CYP703A2, AT1G66110, OFP7, AT2G01060, AT4G22120, AT5G23235, NPR3,
AT2G46520, AT5G24890, AT2G23520, DSEL, AT4G11300, SK12, AT1G07690, AT1G36720, AT2G18670, AT1G56400, PUM8, CRK19, ZFN2, AT3G45330, AT1G05020, ALDH11A3, AT3G47210, AT1G49310, CHAL, LHW, GA2OX6, AT1G48180, AT2G19970, AT3G05935, AT3G25715,
HAOX1, SULTR3;2, FAB1D, AT1G66360, MIR839, AT2G23920, scpl30, AT1G32760, AT3G42565, AT1G74940, HA1, AT3G44940, MKP2, BOR1, AT3G18330, AT4G04545, AT5G58575, AT2G40260, AT3G27800, AT1G79080, HB-3, AT1G72820, AOC4, AT4G04600, AT1G27213,
AT1G74680, AT3G62570, AT3G09470, AT2G31110, AT1G07750, AT3G22920, GPAT3, AT3G17490, CYP702A5, AT3G10180, AT3G03330, AT1G15400, ABI5, MAP1C, AT1G32360, AT1G70780, FRB1, AT4G31360, TBL5, AT3G08630, AT5G57480, AT5G27160, CDPK2, AT4G04293, AT3G45260,
AT2G41200, AT5G14470, AT1G65000, ZAP1, AT5G54130, MYB95, AT1G50380, PYL5, GPT2, LTP3, AT3G48440, SYP31, EME1B, AT4G35655, AT5G22791, AT5G03460, AT1G66450, AT4G08406, RALFL5, AT5G35680, AT1G22410, ARF1, CRK2, AT5G04440, AT3G42478,
AT4G30020, ATL4H, AT1G74830, AT5G29805, AT1G77095, AT4G31350, AT4G32470, ARR9, GSL04, DIM1A, NRT2.4, AT1G71420, AT1G59800, EDA24, AT3G49440, AT5G24355, AT2G14690, AT4G13245, AT4G04990, AT1G02620, WNK9, AT5G16230, ESR1, LBD27, AT5G45570,
WRKY21, VLN3, AT1G52460, LSD1, sks12, AT1G64561, AT1G26815, AT3G13310, AT4G13264, AT1G12015, AT1G13609, AT3G06880, AT3G43770, AT4G15790, ABCI19, PGAZAT, AT2G12340, ATB' GAMMA, AT3G20510, TO2, AT1G68730, AT5G44582, AT3G18790, UBA1, AT5G37732,
OBP1, YUC3, XIC, AT3G52690, PUM12, AT4G01730, AT4G31650, AT5G38780, AT5G63168, NAC046, ARP8, AT1G71910, P5CS1, AT2G25130, AT2G32630, AT3G11325, AT3G61670, APEM9, AT1G31130, ABO6, AT3G26265, FIB4, ZIP3, AO, AT4G31615,
ORP2A, MIR823, LCR32, SHH2, ERCC1, 5-FCL, AT2G37730, AT3G48344, AT1G69470, AT5G27980, SVB, LCR42, AT1G61255, AT5G27238, AT2G32020, NSF, AT4G29890, AT5G06980, AT5G53790, GPX1, AT1G62170, AT5G48490, SHW1, AT1G57690, AIR3,
AT3G10974, WNK6, AT3G16230, IAA14, AT1G73510, AT1G47390, CS26, PIP2A, NAC017, XID, AT3G29440, RLP14, AT1G30440, AT2G44090, AT5G56880, ARA1, AT1G50760, HON4, AT4G08260, IQD14, AT3G42360, ATCSLA09, ATE2F2, AT3G55410, EMB2763,
AT5G14790, AT2G39865, NAC100, AT4G08136, PRE5, MLO3, TOP1ALPHA, RPL, AT1G78790, AT1G63070, AT4G10160, MIR778, AT1G75810, MIR404, AT5G57123, TBL11, CYP96A11, THA1, AT1G03150, PE11, AT1G36580, AT5G41840, AT4G10630, SECA2, TPPB,
NTT, AT3G09975, NIP1;2, AT4G28080, AT5G56050, AT1G72720, BZIP61, AT2G25640, ALATS, AT1G22040, AT4G25070, AT5G03330, AT3G28540, AGL29, LOG7, AT5G28525, AT1G43980, AT4G19010, AT4G06609, NAC036, AT4G33420, PIL2, AT2G31710, GS2, AT3G28700,
TRM26, AT1G11670, GONST4, AT2G43700, ASN3, CHX18, AT3G54520, A/N-InvF, Iqd4, UMAMIT19, HWS, STP9, AT5G59990, GH9A1, FRO2, ZF3, AT4G10620, CLV3, AT5G51080, CESA1, AT3G42800, AT5G22840, TLL1, CYP81K2, AT3G43358,
G-TMT, AT3G52870, CUL2, AT4G05632, CYCT1;4, HB16, WIH2, AT4G33440, JAZ4, LCR31, AT2G44500, AT4G13440, LYK3, CRC, MIR393a, AT1G75060, AT5G38580, AT5G42170, AT1G69420, AT4G15030, TAC1, AT4G27270, UAP56a, AT2G40620, NIA1,
AT4G21460, AT2G06420, LCR51, AT5G36226, AT2G05030, CPL5, SRS3, G18E, AT5G45790, AT4G08455, AT2G20150, HB18, WNK2, AT1G73600, AT5G01740, YLS5, NAC049, AT3G32940, AT4G31680, AT3G30690, FTSH1, XRN2, AT1G73430, HEI10, AT4G05570,
AT3G42350, AT4G31860, AT5G06790, APR1, AT5G28280, AT5G37590, MIR405a, scpl44, AT5G46220, AT2G32415, TBL12, AT4G22790, AT2G28510, AT4G40000, AT2G37975, NCED5, AT1G80000, DAZ3, AT2G14900, AT5G28491, AT2G34350, PMAT1, ERA1, IMPA-4, AT1G50720,
SP1L2, TIL2, AT1G29179, EPF2, SAB, AT1G62410, BST1, PHO2, HB21, HB33, DL3, FUS5, AT4G33700, AT1G11110, HSP90.1, HTR11, AT5G54750, AT4G36500, AT2G18190, NDA1, AT5G03795, AT5G39600, RARE1, AT5G34925, ACA11,
AT4G36660, SHM1, RUL1, MIR158b, AT3G24760, LOG9, AT1G43723, AT3G18640, NPY5, AT5G22390, AT1G35430, AT2G23945, AT3G30763, AT1G32090, FDM2, AT5G39730, AT5G43570, Cand1, AT4G09540, AT3G26820, PAE2, OPT2, PUB12, ACC1, AT3G25480,
AT1G02030, AT3G21010, AT3G57100, AT3G26140, PIP2;5, AT1G34580, AT4G06581, WUS, AT5G02350, EDR1, LHCB3, AT5G42440, POLH, AT1G22060, CRY3, AT3G05980, AT5G48980, ARF19, CRK13, AT1G36925, AT5G01110, AT3G12130, AT1G55690, GLTP3, AT1G03020,
AT3G54802, SUMM2, MIR830, AT3G55940, Sadhu4-2, AT1G20795, PEX6, MOS2, MYB65, AT5G28300, AT1G72600, AT3G26020, PnsB2, AT3G09010, AT5G22870, AT4G06488, FOLT1, AT1G47940, AT5G54660, RIE1, AT2G42960, AT3G27150, AT2G01970, DMC1, CRK10,
AT3G49796, AT3G15200, AT4G17810, CKX6, AT5G38240, AT2G07760, AT2G15580, AT1G48912, LSH9, AT2G44600, AFP2, AT1G80930, AT1G51172, AT2G07290, GATA9, AT5G05965, AT2G27290, MRH2, AT1G47465, AT1G73580, BPS2, ATHB13, AT4G19420, AT1G52560, GSO1,
AT4G01460, AT2G02770, AT2G22720, AT2G31625, RP2, AT3G21710, AT5G11640, AT3G51171, HA6, AT4G05049, mMDH2, A/N-InvD, AT1G04830, HINT 2, AT4G16070, AT2G02835, APY2, AT3G12965, AT1G18191, AT3G05685, GAD3, XTH30, BBX26, AT1G62310, WSD1,
AT5G08110, TAF15b, NMT1, AT1G35820, PSAE-2, AT4G31040, NIK3, GPDHp, AT4G15680, AT1G71691, AT5G47260, RHA1, AT5G07380, AT3G32391, AtMYB103, AT1G73820, LCR56, AT1G33780, AT1G31990, AT5G41770, AT3G49305, AT2G36770, AT3G43828, AT1G35790, AT1G30170,
AT5G38710, AT3G19035, AT3G01960, bZIP2, AT2G43830, AT1G32160, AT1G48422, AT4G09880, IAR4, LCR21, AT5G03745, ACS11, AT4G06619, PSAF, SNG1, AT3G19680, AT1G16635, AT2G17740, AT2G04480, AT1G56242, AT3G45275, AT5G56560, AT4G36170, AT5G60760, AT1G43690,
UMAMIT10, AT1G62225, ATH1, AT1G63535, CIA2, ASE1, AT5G16110, AT3G16970, AT5G01170, AT4G21366, AT5G39980, CPD, AT4G32600, AT3G55960, AT1G41920, AT4G17800, AT2G33350, PHS2, PUP19, SEX4, CYP705A16, AT1G76770, AT1G55700, pde191, AT3G13062,
PPC2, PGA4, AT4G33480, HCEF1, AT4G17914, AT5G19840, PP2-A5, SUFE2, AT3G60480, SUVH5, AT5G48710, AT1G70949, AT1G12990, AT1G43724, PROT2, AT3G21690, AT5G56975, AT1G43820, AT4G36000, UMAMIT46, ckl12, AT3G43025, XTH10, DAG1, AT3G28190,
AT3G29033, AT2G24230, AT4G12500, GDU1, AT2G41800, MSL3, AT4G00891, ARF16, MEF21, AT1G12930, PHE1, SUT2, AT2G04490, AT1G14390, AT1G60000, LOX2, AT5G26200, AT5G65480, AT3G44235, AT5G07135, AT4G19520, AT1G16700, SCRL13, AT3G12340, AT3G43900,
AT4G10290, AT5G16700, AT5G29100, AT3G30812, DPL1, AT1G41855, TPS9, AT5G10320, AT5G62560, CYP705A32, AT3G19000, AT5G20120, AT5G23680, AT5G48370, ROPGEF4, NF-YC7, AT5G28672, AT4G38900, AT4G26990, AT3G60320, CYCA2;3, AT5G10990, RAD54, AGF2, AT2G17080,
REV1, MAPKKK17, CML43, AT3G51120, AT4G28790, AT5G65000, RHF2A, AT5G54480, INO, AT5G42785, AT1G69840, FAAH, BZIP9, CUC3, SDG14, AT3G62060, AT2G02520, SYTD, AT5G17510, AT4G10260, AT5G04730, AT1G47860, TAS1C, RAP2.7, HAT3,
AGL53, PK3, AT2G15610, AT1G53690, AT2G16290, AT5G24557, AT1G42655, AT5G53780, AT2G27402, PG2, AT1G29120, AT3G29175, UGD1, ATECP31, TET4, AT3G13594, AT2G13706, AT5G26090, AT5G23250, AT5G07800, PDV1, AT5G23830, SWEET10, AT1G43777, AT4G06490,
OTP84, AT4G10950, AT1G65850, MOS11, AT3G02430, AT4G24810, AT3G42835, AT3G01690, AT3G47965, AT5G52940, AT1G38065, PDLP7, AT1G12938, AT3G04750, AT1G30050, AT4G17690, BGLU32, AT2G29620, AT3G42560, AT1G52750, VAMP714, AT1G17640, NF-YA7, CYP81F4, AT1G21490,
CUL4, RWA1, AT3G52730, AT5G63960, NRPD1A, AT1G26610, GLX2-1, AT3G22150, AT1G67530, AT3G29105, CYTC6A, AT1G36670, ILR3, MIR405b, AT3G66654, AT2G33585, AT3G45210, AT5G55410, CYTC-1, AT2G20605, IRX12, AT3G07030, AT1G05291, AT1G10650, AT2G28970,
ADF5, ALPHA-SNAP1, AT5G32522, AT5G46560, GATL10, AT1G08125, HB-7, AT4G34790, AT2G19290, AT2G21130, AT1G60130, AT1G10590, PCME, AT2G41550, AT3G30716, AT5G44578, AT5G06260, AT3G53080, AT3G27180, ATSYTF, AT1G49740, CIPK4, AT5G62420, AT1G65020, AT5G23510,
AT3G06145, THX, AT2G14045, ARA7, AT1G43630, NADK2, AT5G28487, DIN9, AT1G61690, ACL, AT5G06043, AT5G35798, AOX1A, AT5G61560, XLG2, AT5G65520, ATL8, CM1, RHA2A, AT1G56220, EIL3, AT4G01780, GOS12, GMII, AT4G16807,
RIC7, NDL2, NRPE7, PSKR1, AT2G43255, YSL3, AT1G27200, AGP11, MIR393b, AT3G44740, AT2G01600, AT2G40560, AT2G05350, MYA2, AT4G22758, AT3G29265, AT4G29610, AT1G48100, AT2G36110, MIR865, NHX3, AT4G15953, MIR399a, SYCO ARATH, AT3G18020,
CIB1, AT1G66553, AT3G13225, RING, AT5G37017, AT4G01985, AT4G21705, PSB28, AT3G45690, AT1G35735, AT1G33680, AT4G19985, CIP1, AT5G43910, AT2G15020, AT4G13780, AT2G24735, RLP37, AT3G04860, AT4G34220, EXP26, scpl21, NCED3, AT5G52545, LBD10,
EIF2 GAMMA, PLDP2, AT3G51750, AT1G80745, AT5G24316, AT2G03280, AT4G39240, DOF1, AT1G35745, AT5G54150, AT4G15660, AT5G30628, AT1G54650, AT3G48235, AT3G20730, AT3G04000, TCP3, AGL81, AT4G04972, AT4G00467, FAO3, AT3G62380, AT1G79010, AT5G46910, MYB47,
AT1G80220, AT2G36690, AT1G47910, RIP3, FIP1, SAUR9, AT2G15930, AT3G44955, AT4G16045, AT3G42100, ZPR4, EMB2757, UXS6, AT1G24485, AT1G68700, ACLB-2, MYB4, AT3G56340, AT3G42725, AT5G49770, AT3G24518, OFP3, AT4G08850, RBP1, ALE2,
AT1G72240, AT3G31355, AT3G57730, AGC1.7, AT4G13611, AT3G04920, AT3G15350, EULS3, AT5G25754, AT4G13620, CIL, AT2G30230, NF-YC9, AT1G56030, AT4G32390, AT2G10080, MTM2, ORC6, AT4G08170, AT2G15045, AT5G52610, AT4G12490, AT4G28370, AT1G70200, HSFA6A,
IBR10, AMY2, AT5G43196, AT4G31760, AT2G18370, LTA3, AT5G44770, AT1G53635, CRF7, AT1G49370, AT2G14980, AT2G22930, MBP1, AT5G38378, COR15A, AT4G02880, AT5G16567, AT4G16770, AT5G44950, BAM1, MPB2C, ARI1, RVE2, AT1G48970, AT3G47200,
NAC069, AT5G44255, CA1, NHL2, AT4G13170, AT3G17740, ATPMEPCRC, PFA-DSP3, AT1G37200, SAT32, AT5G24740, AT3G10970, AT5G58530, AT1G80890, FTRA2, AT3G20015, AT4G06493, AT4G38050, MYB30, AT3G30170, AT3G24360, AT1G62330, AT1G22030, TRX1, AT1G05950,
XIA, SRF3, KAT1, AT1G36745, AT3G49230, ATSMC2, HKL3, YAB5, AT5G37140, AT2G22050, AT5G42880, AT5G16680, TBL45, AT5G48290, AT2G34210, AT5G46295, AT1G23990, PDIL5-3, M10, AT1G80850, MGP, VAMP728, AT4G12915, AT5G58280, AT2G45220,
AT5G15680, OBP3, BES1, EGY1, UMAMIT44, AT1G61370, XK-2, AT4G04170, AT5G50050, AT3G01720, AT3G01260, AT3G61240, MKK5, OFP8, FLA15, JASON, AT1G67310, PUP4, MYB25, AT5G35240, FHY1, IPT3, AT1G09060, ARL2, AT4G13110,
AT1G28327, AT3G50570, NST-K1, AT1G72131, DGK6, AT1G17500, MIR166f, RSZ22, AT2G24255, CYP71B21, AT3G44935, AT4G11900, LAF1, SSI2, TGA6, AT5G08520, AT2G34540, AT1G69790, AT5G25422, AT1G53930, TCP12, ESL1, AT5G42567, AT5G60615, SAH7,
MEMB11, AT2G26695, AT2G31215, GPAT6, AT3G48490, AT3G27027, AT1G27100, AT2G38970, AT3G04485, AT4G01150, GPK1, AT3G54930, ACA2, LpxD2, AT2G14990, ATO, AT5G03130, TKI1, AT1G58310, AT5G53720, NHX5, AT3G29170, POK, EXO70D1, AT2G05750,
AT4G13690, AT4G26980, AT3G46360, CYP71B38, AT1G75670, AT1G76920, CYP94B1, G3Pp5, AT1G12667, AT5G04853, AT5G18650, AT4G16140, AT1G50670, AT2G05830, LCR43, AT3G28330, AT1G26911, FUT5, RCK, AT5G24570, AT5G28141, AT4G29090, AZI1, CZF1, AT5G48960,
AT4G08050, AT3G60450, AT5G20110, AT1G57700, AT2G07510, AT5G64640, AT3G18770, CLE41, AT5G57710, PSK2, AT3G06890, NUDX13, CYP71B13, AT1G34315, ELP, AT2G06550, LCR33, MYB3R-4, SAE1A, AT2G26690, AT1G57775, AT3G13980, AT3G16670, AT4G33145, KAC2,
AT4G10800, AT3G28985, GRF13, HDG12, AT5G57655, AT5G20260, AT4G23580, AT2G13450, NAC066, AT3G43430, BGAL14, XTH26, AT3G54530, AT3G05130, AT5G30428, AT2G40435, cPT6, ICK3, AT5G23390, AT5G18840, AT5G23405, AT1G19230, AL2, BCA6, PAT1,
AT2G22482, AT4G32760, MIR319b, AT5G44730, AT5G62240, MAP70-4, CalS7, STK, XIG, AT2G27790, AT5G64250, NIP5;1, EMB3135, AT5G29624, AT1G47900, AT3G27140, ZFP7, AT1G75510, AT5G05720, AT5G02940, AT2G41415, AT2G24810, AT2G22790, DRNL, AT5G05650,
AT2G45120, AT1G19310, ARP7, CHX16, AT1G57610, AT5G03360, FAD2, AT3G59830, AT1G14810, CPSF100, AT4G08945, SPPL2, AT1G72570, TBL39, AT2G34020, AFH1, AT3G53820, G6PD5, CYCD3;2, AT5G54460, AT2G05360, AT4G04940, RRTF1, AT1G37090, AT5G43415,
ATMDAR2, WRKY42, AT5G67020, AT1G15772, NRPB6A, AT5G25260, AT2G06170, CML38, LBD21, TT10, AT3G45800, AT5G42050, AT1G31875, AGP21, AT4G16750, AT5G36290, ZW2, AT2G40770, NAC061, AT5G15420, NAKR3, AT5G64341, AT4G38080, AT1G34392, WAVH1,
RAC10, AT1G44960, LAC12, AT5G59350, AT2G06020, AT1G23070, AT3G49630, TT5, BHLH32, AT1G39511, AT1G58248, AT3G09360, AT2G14950, AT3G23171, FRS3, AT5G35738, AT4G12530, AT2G36440, AT5G53620, AT5G40340, GRP17, AT3G46930, KCS9, CYCP4;2, AT1G21730,
AT3G16650, AT1G17010, AT5G18700, AT3G01175, AT1G63490, AT1G78882, AT2G43250, AT3G03070, AT2G39860, OFP12, AT2G40070, MYB28, AT3G16280, AT2G35140, AT5G19500, AT2G38950, ERF38, AT2G27940, AT2G06540, AT5G42235, AT2G33780, FAD8, AT5G37070, AT2G34950, GDU7,
AT5G23600, AT5G60553, AT2G17960, WTF1, AT1G70740, OTP82, AT5G06560, AGL62, AT1G11710, AT4G35070, AT3G06410, AT3G59710, AT2G23160, ANAC026, AT1G52300, MES3, AT1G64140, RPS19, BAG1, NPY4, AT4G32910, ARFB1C, AT5G39785, AT3G18291, AT5G40040,
ATSIK, AT4G14930, PRK3, AT3G46870, AT4G10603, TGG1, AT3G58035, AT5G41900, AT1G70420, AT2G06290, XIF, AT4G10940, AT1G34150, AT3G53190, AT1G24330, AT5G49301, AT1G30016, AT2G14290, AT5G19030, AT5G05050, AT1G03260, AT1G11410, AT2G24645, AT2G27580, MCM9,
AT4G24820, IGMT1, AT4G02410, AT2G05420, AT2G25260, PSRP4, AT2G43235, AT5G28545, TPS03, AT1G14910, MP, AT5G60945, NPC5, AT4G14230, AT5G34838, AT1G03730, AT5G22580, MLP28, AT5G12280, AT1G11330, AT2G25030, CHY1, NRT2.3, AT3G25870, AT2G40910,
RAB11c, AT5G47130, PRE1, RABA5E, AT3G05600, ACDO1, AT3G11680, PSKR2, RGLG3, UBP4, TADA, AT2G30850, AT1G33607, NEK2, AT2G41445, KAT2, AT1G65090, AT5G28692, AT3G45285, AT4G04693, AT5G41280, AT3G42390, AT1G01400, AT4G14740, BON1,
AT4G11440, AHP2, AT3G46770, AT4G04405, ATHB-15, AT5G24313, AT1G18130, AT5G25310, FBW2, SEC61 BETA, SK10, UGT75B1, CID5, AT1G63540, AT5G35780, TUB2, AT1G19830, CALS1, AT3G58770, POLGAMMA1, AT3G07500, AT2G37120, AT1G44050, AT1G30830, AT5G41490,
AT4G35820, AT2G07180, AT4G24974, SPT, AT2G35387, AT2G20670, AT4G11170, AT2G22807, AT2G30105, AT1G28510, NDPK3, ROC1, AT1G30455, ZFP10, AT4G13530, AT2G27080, FLA14, UGT73C6, AT3G57380, AT3G60960, AT5G26190, AT5G26286, AT5G48570, MYB70, AT3G62400,
AT2G27680, PUP11, AT3G49480, AT3G21945, AT1G47497, HMA5, AT2G38680, AT3G55420, AT1G04390, AGP17, AT1G29830, AT3G46050, AT1G15970, FBP7, AT2G40660, AT2G10300, AT3G24450, AT2G12420, AT5G39120, AT2G43090, EMB2759, AT2G28120, AT4G08145, AT4G15650, CYP71A12,
AT3G33058, ILL3, LHT7, AT5G66810, AT2G38070, AT1G14345, VFB1, AT3G44326, AT4G16190, AT2G24400, SEC14, AT3G19240, AT5G30420, AT1G22870, AT1G66900, AT1G32690, AT1G34300, MIR165a, AT1G67890, RP1, RL4, GATA19, OTC, AT5G28065, AT5G19100,
AT5G11940, AT3G26960, AT5G28076, AT5G04250, CYP86C1, LYM1, AT5G38810, AT2G25565, SIP3, NAC6, CUE1, AT5G51670, AT1G43320, AT3G59310, AT3G60590, EIF2, HEMG2, AT4G35120, ABCG4, PSK3, GA20OX3, AT3G07530, IQD18, EHD2, AT1G67250,
LCR3, ATCRT1, CNGC17, AT4G14970, AT5G53750, AT2G28230, PREP2, SK3, AT2G06541, AT5G55050, CDC20.5, AT1G61920, AT1G67910, AT5G30648, AT1G24600, AT3G07870, LOL1, AT3G26742, AT2G41400, AT1G55675, PHT1;4, AT3G53490, AT1G23510, AT2G45620, AT3G61950,
DAF1, POB1, ERH3, AT1G36740, AT2G18560, CLE27, HA3, JAZ11, MCA1, NAC027, AT2G41905, AT5G36015, AT2G21560, AT2G26380, AT1G17345, AT3G17410, AT5G53451, MYB3R-5, TRP1, AT1G65352, AT5G52055, Tudor1, ECT5, MKK3, AT1G30730,
ARD3, AT4G00975, AT4G11213, AT3G07210, AT4G14650, AT1G26798, AT5G35510, AAPT2, AGD13, AT2G03931, AT2G04920, AT4G09620, AT5G12460, AT5G24130, VIK, AT5G44565, AT2G05590, RPA1A, AT3G05620, SYTB, AT2G25610, AT4G32050, AT5G54780, AT3G29786, AT1G79915,
AT1G21660, AT5G62130, AT4G25180, AT1G17400, AT1G61840, AT1G31030, AT2G44240, AT5G48655, AT1G79640, AT3G57400, AT5G26670, AT5G56430, AT1G74130, BGAL3, AT2G04170, AT1G61240, XPB1, CKI1, IPT5, AT4G03150, AT5G45280, PRMT6, AT4G08190, DMS11, AT4G15710,
AT3G58330, MEE8, PSL4, AT3G03610, AT2G12490, GH9B1, AT4G32105, AT4G30450, AT4G29035, AT5G21910, UNE17, AT3G26360, AT1G21529, EXO70A3, AT4G27790, AT2G28990, AT1G63410, AT1G77100, AT2G04495, DGAT3, SUC7, HSF4, AK-HSDH II, AT5G14480, NYC1,
PHO1, CYCP2;1, AT3G54450, SRF5, AT5G10290, DREB26, NGA4, AT2G21920, AT3G25080, AT4G08550, EIF3G2, YSL8, AT3G45252, AT1G24265, AT1G32920, LRX1, AT1G57777, AT5G37875, AT5G41660, AT5G42957, CHR1, CYCD6;1, AT5G44980, AT3G43575, AT5G27710,
LCR16, AT5G63290, AT4G00530, AT5G25840, GATA29, AT1G43245, AT1G55340, WOX2, AT5G58610, OVA5, CHX26, AT3G05180, AT5G55340, NRT1.5, AT3G12350, AT4G27435, SDS, AT5G05190, AT1G60160, AT2G15560, AT2G24761, AT1G73460, AT4G18720, OWL1, AT2G01410,
BGLU46, AT2G15345, AT5G38260, TH7, HAM2, HB4, AT4G20970, AT4G37530, SEC22, NHX4, MIR845b, CYP81D5, AT1G55290, LHT1, AT3G14970, AT3G29260, AT2G32190, AT5G54661, BUB3.2, SYP122, AT4G11430, AT2G19180, AT2G04210, AT2G36260, AT1G65541,
RWA4, AT5G07152, AT1G62760, GH9B18, ckl10, MIR400, NHL12, AT4G08692, KCS6, AT5G21100, AT5G48675, AT3G21570, AT5G19130, AT3G48710, AGL82, AT3G22845, ARF6, APK4, LSH6, AT3G47830, PDH-E1 BETA, AT3G26775, MYB97, AT2G33440, AT3G26511,
TPX1, AT1G47980, CASP5, AT2G18090, FBH3, GDU4, AT1G29090, BRX, OZS1, AT2G41020, AT3G23620, UFO, AT3G12710, TAS1A, AT5G15780, MIR164c, RD19, AT2G05914, AT1G09490, AT4G21192, AT1G77885, KUP9, VIIIA, AT2G44930, AT5G61345,
AT5G57330, AT1G44180, AT2G07470, MLP168, AT2G07320, GAI, AT1G56640, AT1G51340, SBH1, MYB37, AT2G19050, SARK, AT3G54100, AT3G59650, MYB32, AT1G54740, LCR29, HDG10, YUC4, AT1G36940, AT4G34420, ENP, AT4G25235, AT5G46770, AT5G26220,
ATJ1, INT2, AP1, MES19, AGP5, AT1G22790, AT2G33550, CAM6, GSR2, ATB' DELTA, AT1G42385, SNF4, CHX20, ARSK1, CYP71A20, CIP111, AT5G11325, AGP1, AT2G46420, RD20, AT5G17760, AT5G55400, AT2G31390, AT3G15040, TAT7,
RPN12b, CPK15, AT5G35575, AT5G62780, AT5G17010, AT5G54580, AT1G55950, RNL, AT1G63430, ICK6, TOM6, AtSec20, AT2G06740, AT4G02950, AT5G42720, AT2G34140, Toc90, AT4G13200, MYB9, AT5G08180, AT5G05790, AT2G16610, AT5G54710, AT1G77830, AT2G22760,
NAT8, AT1G74060, PLP4, AT5G27400, AT5G52840, CYP71B8, SOS3, AT1G32030, AT5G17750, FLA12, AT1G78915, G6PD4, AT2G15670, emb2411, AT1G20570, AT1G35250, HVA22J, AT1G78760, AT5G38220, AT1G22080, AT3G09915, LAC14, AT1G43610, AT4G01670, AT1G51810,
AT5G55010, AGL66, AT3G25570, LRB3, AGL85, NF-YC5, AT2G30620, AT1G72730, AT4G19590, AT5G42120, AT5G38100, AT3G10310, AT3G27340, ADS1, AT2G09960, MYB61, ZFP2, AT2G02590, AT5G25270, AT4G35750, AT3G28560, J3, AT1G52910, AT1G55915, AT2G34585,
AT4G03732, AT3G43400, AT3G13880, AT5G63270, STOP1, SYP32, AT5G27970, AT4G33625, AT4G26210, AT1G04040, BG3, AT1G07970, AT3G48980, AT1G11380, AT4G35240, AT5G42290, BGL2, ABCG8, AT1G72490, ERD5, AT1G29250, AT1G21866, AT4G21010, PSBQ-2, ADS2,
AT4G28990, AT4G35837, AT5G12450, AT1G69170, AT4G29735, HY2, FRA1, AT2G38180, AT1G64330, AT3G14920, SCRM2, AT4G38030, AT1G61030, RABA1d, AT3G02740, UBP1B, FTA, AT2G25310, AT5G18065, WRKY67, AT4G21745, AT3G15830, AT2G04930, PEI1, AT3G26910,
AT1G22250, EXPB1, AT5G33422, WIP1, SPCH, RALFL14, AT4G01335, PERK2, AT1G71810, AT3G13480, AT1G15850, AT2G04300, SQP1, CYP78A6, AT2G22750, AT3G54410, AT2G03370, AT3G29032, AT1G15757, bZIP58, AT1G22610, AT1G22490, AT1G61260, AT2G04100, AT1G29650,
ING1, CMT1, AT4G30900, AT3G45560, AT4G22800, AT4G11410, AT3G55672, AOAT2, RSR4, EMB3114, AT1G70950, AT3G50400, AT3G29970, AT4G40065, MHX, AT5G67350, AT4G03566, AT3G53310, AT1G70590, AT2G29340, PTI1-4, AT5G22100, AT4G22217, AT5G56920, AT5G05600,
AGL79, AT1G37162, CYP72A15, SFR6, ATSRL1, AT5G35935, AT1G28020, AT3G57590, AT1G20405, AT3G44716, ICE1, AT2G02690, AT5G01210, AT5G42825, AT4G26190, AT1G33260, SERK1, GLR2, FRS7, AT1G44020, AT5G33410, AT5G24040, PDF1, AT5G43820, MIR166e,
TPR2, COL9, AT4G36195, AT1G69570, JAZ7, AT3G52285, AT2G24130, WCRKC2, AT3G25400, AT3G43715, AT5G61040, AT5G28497, AT5G37880, AT5G49470, AT1G21220, SULTR1;3, AT5G35914, MIR831, KT1, AT2G41830, AT4G26060, AT2G03960, AT2G43310, HB30, PBL1,
NAS3, BBX30, AT4G19480, AT5G41720, AT5G59760, HCF107, AT3G46206, AT4G32020, AT2G18938, AT2G14550, AT4G28920, AT5G50805, AT5G37740, AT2G45340, AT1G15165, E1 ALPHA, AT3G46430, NUFIP, AT5G43620, ROPGAP3, AT3G29635, AT5G17680, AT1G11540, AGL19, AT5G24260,
AT2G11350, AT5G42420, AT3G27350, AT1G54217, AT4G24060, AT2G11330, AT1G22160, AT2G16005, AT4G08530, SAMC1, LAC7, AT1G59930, TCL2, AT4G31660, AT5G05795, 3xHMG-box1, AT5G65305, AT2G27310, AT4G23364, MIR862, AGP40, AT5G57720, ARA6, AT4G27870, AT4G21970,
AT5G63120, AT4G25433, AT5G34858, AT4G00880, AT1G11040, AT2G17020, AT3G23900, AT5G29015, FAB1, TBL33, CAM5, AT3G05560, AT4G37190, AT2G38480, AT5G28720, AT4G32780, ORP4A, AT5G28940, TRFL10, AT5G07160, AT5G51680, SBT5.4, AT1G47578, Cpn60beta3, AT1G23690,
ABCD1, AT3G13120, AT1G42852, AT3G44325, AT4G04150, AT5G49540, AT3G11180, NTMC2T2.1, AT2G31990, UMAMIT41, BCAT7, NACA2, AT3G28923, AT3G06180, AT5G23870, DOG1, AT5G56075, GRF2, AT4G04110, HHP1, AT2G40590, AT4G29103, NP3, SS4, NHX2,
AT3G44590, ERMO2, AT4G10540, Phox3, AT1G71020, AT4G26950, AGL23, AT4G37220, AT1G69680, AT1G30340, SNC1, AT4G03876, AT4G15620, AT5G34945, CYP71A16, AT4G39780, AT2G28315, AT4G27240, PP2-A11, AT4G25680, CLPR1, AT3G30770, AT2G40920, ty2, AT1G33970,
AT3G15650, RAV2, TOPII, PYD4, ALG10, GSTU12, AT5G04270, DGL, AT3G62580, AT1G04030, AT3G12620, AT1G42120, AT3G27550, AT4G18282, AT1G10790, AT4G01490, FRD3, AT3G45090, EMB2777, AT5G51800, AT3G43510, AT5G37360, AT4G17140, AT3G42690, GDU2,
AT4G07031, SUC5, AT5G24080, AT1G56730, AT3G30768, AT2G24440, AT1G20816, PP2AA3, AT2G03700, AT3G63070, RR5, GA2OX7, AT3G58975, CPUORF7, AT5G26015, BARS1, AT1G32045, AT2G02330, RPP13, AT2G33490, AT2G20170, AT5G65015, AT3G43180, AT2G13590, ADF11,
AT3G29762, CYCA2;1, AT3G49020, AT2G46494, SDG25, AT2G07600, AT2G36700, AT3G14260, MYB40, AT2G03290, EMF1, AT5G39535, AT1G69572, AT3G44640, GRF9, AT3G30730, AT3G27283, AT1G66190, AT5G66930, PERK1, sks4, AT2G18910, AT3G20930, AT3G09960, MSRB2,
NADK1, AT3G50925, AT1G52700, AT5G09430, UBC8, AT1G62790, EMB1290, AT2G04510, XCP2, AT2G18780, AT4G23360, AT1G17230, AT4G29240, EXT13, EMB2217, SCPL45, AT1G63240, AT1G72800, MYB3R2, AT4G00651, AT2G03822, AT2G19880, AT5G53740, AOP3, AT5G01470,
SKdZeta, AT1G63340, MIR395a, AT3G43420, AT5G35420, AT2G19400, ALIS5, AT4G00753, AT4G24950, AT5G12950, AT3G25727, KCR2, AT1G02965, AT3G52527, AT1G30030, CYP705A27, MYB62, SQD2, HERK2, AT3G18952, AT5G14520, ORA59, AT1G02681, AT1G58122, AT5G44040,
AT4G06592, AT5G28910, OFP16, AT1G55830, AT3G22050, EXPA4, AT3G14870, BUD2, AT1G63950, AT5G43830, AT1G49460, AT5G03668, GSTF11, AT3G28620, CPL1, B ALPHA, PHB7, LOG5, AT1G78010, CHR24, ANTR2, bZIP6, HB31, AT4G32785, AT5G62730,
IAGLU, WRI4, PREP1, ERF11, AT3G49051, AT5G08695, WRKY29, AT2G24170, AT5G16120, MAKR4, AT3G25290, CYP71B16, AT1G17410, AT1G34405, AT5G57400, AT2G13470, AT4G31875, ERL1, AT4G01960, AT3G07340, AT5G50270, AT5G01280, ROPGEF9, GCT, AT4G19150,
LARP6a, AT3G32226, AT1G56630, AT3G15548, AT2G44383, AT3G56460, ELC-Like, LIP2, AT5G58510, AT1G15560, AT1G50630, AT2G10950, AT1G75891, AT1G18120, AT1G57565, NRT1.7, AT2G22941, AT4G06546, AT4G28300, AT4G37080, AT3G30370, AT2G38380, AT5G41620, PAO2, AT1G05785,
AT5G48200, MRE11, AT2G21840, AT2G25040, AT1G33180, AT1G15650, AT1G45163, AT2G04690, AT1G20040, PID, CcdA, GATA14, AT5G28463, AT3G07274, DXR, AT3G10430, AT1G79120, AT2G26050, UKL2, AT2G35820, ABCA2, AT2G03560, AT1G79480, AT5G45840, COG0212,
AT2G20597, AT5G34900, DEG15, AT5G15480, CIPK17, YUC10, LBD29, AT2G16405, ABR1, AT3G57000, AT2G39670, ATG8B, ICK5, F8H, CYP86A4, AT4G35080, AT2G14835, SS2, EXPA9, AT3G07910, CUC1, CEP3, AT5G34864, AT4G35030, AT5G44495,
AT5G04550, AT5G59850, AT1G47340, AT5G18037, AT4G03800, PRHA, AT2G40008, AGC2-1, AT5G08600, AT3G42850, AT4G03030, AT5G40300, ATIM, NRT1:2, UBC23, E2F3, AT4G18810, AT3G48510, XTH16, AT5G54620, AT2G27950, HDK, AT5G56420, AT5G35860, RPT6A,
AT1G32250, AT1G70581, AT1G62085, MLO13

Transcription factor: AT5G60130
